Organism: Homo sapiens
Source: ChEA3 tissue library, other lower GI
Content: genes co-expressed with the factor in samples of this tissue

Co-expressed genes (300):
PIP4K2B PTPRS MAP4 USP22 CHD3 ARHGEF40 ZNF532 CHD8 DNM1 DCHS1 PLCG1 NUP188 VIM ARNT2 GLG1 MED12 TTC28 IPO9 TUBB CHD4 POLR1A SIN3A PHC1 VPS39 PRPF8
ARHGEF17 CUL7 TRIO SETD5 HDLBP KDM2A MYH10 ADGRA2 EP400 LDB1 RBM15B PRRC2B FKBP9 ABL1 ACACA EP300 YEATS2 CASC3 PRRC2A CMTR1 ZNF609 SF3B3 STAT2 KDM5B NONO
HECTD4 YLPM1 MAP3K12 OBSCN PTK7 RBFOX2 KDM5C LLGL1 DENND2A H6PD ARID1A ADD1 UBE2Z RPL4 CEP250 DENND5A GCN1 ABCC1 GANAB QRICH1 FAM168A ESYT1 TP53BP1 ZNF362 DOCK1
TRRAP INTS3 PDZRN3 SMARCD1 SH3PXD2A TP53BP2 ZBTB40 HIF1AN CREBBP SYNGAP1 CCDC136 SALL2 FMNL3 XPO7 NCAPD2 RBM14 OR13E1P SLC35E2B DIDO1 POLR2A UBAP2L ZNF740 SEC16A TMCC2 GBF1
SSH1 TCAF1P1 LARP1 NISCH COL5A2 ZNF618 STK36 KIRREL1 BLTP2 CTDSP2 ERC1 MTCL1 RCOR2 MAST2 NINL GTF3C1 MEGF8 KANSL3 CCAR2 HUWE1 TATDN2 C14orf132 ADGRA3 VCL EXOC7
NOTCH2 SIN3B AMOTL1 COL1A2 COL5A1 CDH11 DLG4 ADAR FARP1 EXT2 MDC1 NSD1 NCOR2 GPR107 FN1 IP6K1 ASXL1 MMS19 NSD2 MTMR3 ANKRD52 COL6A1 PHF13 OLFML2B ZC3H7B
HTT RCC2 SMO SLC12A4 ASAP3 KDM3B RUSC2 TENM4 NYNRIN PFKM ANKFY1 KCTD15 BACE1 DDB1 RNF144A UBFD1 ILF3 DTX3 ARHGEF10 KMT2D PARP1 NFATC4 PTGFRN EPHB4 NCOA5
ZMIZ1 CAD LRIG1 CKAP5 ZNF384 PCDHGC5 TSHZ3 KLC1 DBN1 SEC31A ACIN1 DENND2B TBC1D16 SMG6 MMP14 COL6A3 COL14A1 COL4A2 TXLNA SSRP1 GIT2 FSTL1 STARD9 CHST3 SND1
SNRNP200 BCL2L13 ADAM33 MADD UBA1 EIF3L CAMSAP1 HERC2 TNPO2 ZNF592 SKI CDS2 SLC35E1P1 MTA2 EIF2AK4 TSPOAP1 CPSF7 WNK1 MTCL2 UBR4 DCAF5 ASB1 ARAP3 NDST1 CNTNAP1
SUGP2 RAI1 DAAM2 FOCAD SPTAN1 TOP3A RNF4 ATXN2L NREP PTPRA NUMA1 STRADA STIM1 FKBP10 CASKIN1 MXRA5 PACS1 COL27A1 TFDP1 SLC16A2 PLOD1 LRP1 CRTAP KMT2A PTCH1
LAMB2 SPARC UBE4B ADAMTS2 HEG1 SULF2 HGSNAT ATXN1L HOXA11 COL7A1 MTSS2 COL6A2 DDX42 MTOR ARHGEF7 MPZL1 SRCAP TEAD2 CLASP1 CIZ1 PPRC1 ADCY5 PLD2 EVC PFAS
ELP1 NEK9 IGF1R RP11-347C18.4 TECPR2 PHF21A MCM3AP SUPT6H PI4KA ELMO2 FAM186B ARHGAP35 SH3PXD2B INPPL1 COPA IRS1 FAM86MP SPEN NUP98 PAMR1 NCKAP5L GLI2 ZNF512B ZNF516 HCFC1

Transcription factor: ZNF496 (zinc finger protein 496)
